Organism: Rattus norvegicus
Source: miEAA, GO Annotations indirect mature

microRNAs (3):
rno-miR-133a-3p, rno-miR-139-5p, rno-miR-93-5p

microRNA set: cochlea development (GO:0090102)
